Gene list: CS-2126S ()
Species: Homo sapiens
Database: Harmonizome dataset NURSA Protein Complexes
Set type: protein complex
Association: protein-protein complex associations by identification of protein in complex recovered using IP-MS
Measurement: protein complex by immuno-precipitation followed by mass spectrometry

Genes (116):
ACTB ADNP ALYREF CAMK2B CAMK2G CCAR2 CCDC137 CCT2 CDC5L COIL CREBBP CSTA DCD DDB1 DDX17 DDX21 DDX24 DDX3X DDX3Y DDX46 DDX5 DDX52 DHX9 DIDO1 DKC1
DSG1 ELF1 ELOB ELOC EP300 EXOSC8 FBL FLNA GATAD2A GLYR1 GTF3C5 H2AC8 H2BC10 HNRNPA3 HNRNPK HNRNPR HNRNPU HSPA1B HSPA1L HSPA5 HSPA6 HSPA8 HSPB1 KIF23 KPNB1
KRI1 MAGED2 MATR3 MDC1 MEN1 MIDEAS MKI67 MTA2 MTREX NAT10 NCOA3 NHP2 NOLC1 NOP2 NOP56 NOP58 NOP9 NPM1 NUMA1 PARP1 PCBP2 PCMTD1 POLDIP3 POLR1E POLR1G
PPP1R10 PRPF4 PRPF6 RACGAP1 RAVER1 RBM10 RBM14 RBM15 RBM25 RBM39 RFC1 RFC2 RFC3 RPL11 RPL13 RPL14 RPL15 RPL7 RPLP2 RPS8 SEPTIN2 SF3B3 SMARCA5 SNRNP200 SNU13
SP1 SPATS2 TARDBP TCOF1 TFG TMPO TOP1 TOP2A TOP2B TRIM28 TUBA1B TUBA3E TUBB TUBB4B ZNF185 ZNF324B
